# FAM104B

Organism: Homo sapiens
Source: miEAA, NPInter mature

microRNAs (2):
hsa-miR-3167, hsa-miR-876-5p
